# NONMMUG015735

Organism: Mus musculus
Source: miEAA, NPInter mature

microRNAs (7):
mmu-miR-141-3p, mmu-miR-19a-3p, mmu-miR-19b-3p, mmu-miR-329-3p, mmu-miR-362-5p, mmu-miR-369-3p, mmu-miR-374c-5p
